Disease: Meckel syndrome 11
Species: Xenopus tropicalis
Database: Alliance of Genome Resources disease annotations
Description: A Meckel syndrome that has material basis in homozygous mutation in the TMEM231 gene on chromosome 16q23.
Identifier: DOID:0061296
Synonyms: Meckel Syndrome, Type 11; MKS11
Parent terms: is a autosomal recessive disease; is a Meckel syndrome
Evidence codes: IEA electronic annotation

Associated genes (1):
- tmem231 (transmembrane protein 231): implicated via orthology, IEA based on TMEM231 (Hsa)
